GOBP_REGULATION_OF_ADENYLATE_CYCLASE_ACTIVITY
Mus musculus, MSigDB 2026.2.Mm, GO biological process

regulation of adenylate cyclase activity

Exact source: GO:0045761

Members (30):
- Acr (acrosin prepropeptide)
- Cacna1d (calcium channel, voltage-dependent, L type, alpha 1D subunit)
- Palm (paralemmin)
- Cacna1c (calcium channel, voltage-dependent, L type, alpha 1C subunit)
- Adcy4 (adenylate cyclase 4)
- Adrb1 (adrenergic receptor, beta 1)
- Orai1 (ORAI calcium release-activated calcium modulator 1)
- Adcyap1 (adenylate cyclase activating polypeptide 1)
- Timp2 (tissue inhibitor of metalloproteinase 2)
- Stim1 (stromal interaction molecule 1)
- Ghrhr (growth hormone releasing hormone receptor)
- Npr3 (natriuretic peptide receptor 3)
- Calca (calcitonin/calcitonin-related polypeptide, alpha)
- Adgrv1 (adhesion G protein-coupled receptor V1)
- Hpca (hippocalcin)
- Adcy2 (adenylate cyclase 2)
- Vipr2 (vasoactive intestinal peptide receptor 2)
- Akap6 (A kinase anchor protein 6)
- Gabbr1 (gamma-aminobutyric acid type B receptor subunit 1)
- Adcy1 (adenylate cyclase 1)
- Hrh3 (histamine receptor H3)
- Akap9 (A kinase anchor protein 9)
- Drd1 (dopamine receptor D1)
- Gng7 (guanine nucleotide binding protein (G protein), gamma 7)
- Lhcgr (luteinizing hormone/choriogonadotropin receptor)
- Nf1 (neurofibromin 1)
- Akap5 (A kinase anchor protein 5)
- Adcy7 (adenylate cyclase 7)
- Adcy3 (adenylate cyclase 3)
- Gnal (guanine nucleotide binding protein, alpha stimulating, olfactory type)
